Phosphorus measurement
Homo sapiens, DisGeNET, all sources

UMLS: C0202178
Class: Laboratory Procedure

Score 0.1 to 0.3 (11):
ALPL, CSTA, ENPP3, PHEX, RAP1GAP, SLC34A1, RGS14, FERRY3, IP6K3, AHI1-DT, LINC01482
